microRNA set: positive regulation of post-transcriptional gene silencing by RNA (GO:1900370)
Species: Mus musculus
Database: miEAA, GO Annotations indirect mature

microRNAs (1):
mmu-miR-340-5p
